structural constituent of ribosome
Macaca mulatta, Gene Ontology annotations

The action of a molecule that contributes to the structural integrity of the ribosome.

Identifier: GO:0003735
Parent terms: is a structural molecule activity
Aspect: molecular function
Evidence codes: IBA biological aspect of ancestor; IEA electronic annotation

Genes annotated directly: enables, IBA; IEA (167):
A0A1D5Q6B6 A0A1D5Q9Q2 A0A1D5QKP7 A0A1D5QMI1 A0A1D5QNX0 A0A1D5QQN2 A0A1D5QTI7 A0A1D5QVT1 A0A1D5R394 A0A1D5R9V0 A0A5F7Z703 A0A5F7Z8J8 A0A5F7ZAE3 A0A5F7ZHN2 A0A5F7ZJ57 A0A5F7ZK49 A0A5F7ZMM2 A0A5F7ZN65 A0A5F7ZP47 A0A5F7ZP71 A0A5F7ZPG1 A0A5F7ZRJ2 A0A5F7ZU82 A0A5F8A012 A0A5F8A401
A0A5F8A474 A0A5F8A6F1 A0A5F8A6X4 A0A5F8A726 A0A5F8AAV9 A0A5F8ABB8 A0A5F8ACU3 A0A5F8ACZ9 A0A5F8AD93 A0A5F8ADS7 A0A5F8AEM8 A0A5F8AF04 A0A5F8AHB1 A0A5F8AHF7 A0A5F8AKE5 A0A5F8AKG3 A0A5F8APW3 A0A5F8AT36 A0A5F8AV28 F6QKX9 F6TYF1 F6UCW2 F6W0F3 F6WSW4 F7A4F5
F7CL83 F7D723 F7ELU1 F7FNK7 F7FQS5 F7G7L4 F7GE93 F7GU88 F7GUF9 F7GX65 F7HDW5 F7HF18 F7HF43 F7HLU4 F7HNN5 F7HPA0 LOC106998255 LOC106999718 LOC107000809 LOC114669857 LOC693573 LOC694067 LOC695218 LOC696134 LOC698713
LOC700872 LOC702514 LOC703648 LOC704510 LOC706087 LOC706496 LOC706532 LOC707414 LOC709201 LOC710287 LOC711174 LOC711318 LOC712267 LOC712987 LOC713991 LOC717246 LOC718640 LOC718909 LOC719242 LOC720019 MRPL1 MRPL11 MRPL13 MRPL15 MRPL16
MRPL17 MRPL22 MRPL28 MRPL3 MRPL32 MRPL4 MRPL41 MRPL46 MRPL47 MRPL48 MRPL49 MRPL51 MRPL9 MRPS12 MRPS14 MRPS18C MRPS22 MRPS28 MRPS34 MRPS35 MRPS9 RPL10L RPL12 RPL13 RPL13A
RPL14 RPL15 RPL17 RPL18 RPL22 RPL23A RPL24 RPL26 RPL27 RPL27A RPL30 RPL31 RPL34 RPL35 RPL36 RPL36AL RPL38 RPL4 RPL6 RPL7 RPLP1 RPS11 RPS13 RPS14 RPS15A
RPS16 RPS18 RPS20 RPS23 RPS24 RPS25 RPS27 RPS27A RPS28 RPS3 RPS4Y2 RPS5 RPS7 RPS8 RPS9 RPSA UBA52

Genes annotated directly: enables, IEA; IBA (33):
MRPS16 RPS4X RPL5 MRPL30 MRPS25 RPL9 RPS29 ARL6IP1 RPS2 RPS4Y1 RPS15 RPS19 MRPL43 MRPL21 MRPS2 MRPS6 MRPL20 RPL3L MRPL19 RPL35A MRPS18A RPL19 RPS21 RPL23 MRPS11
MRPL23 RPL10 RPL8 DAP3 RPL22L1 RPL18A RPL3 RPS27L

Genes annotated directly: enables, IEA (62):
RPL37, MRPL18, GADD45GIP1, MRPL33, MRPL37, RPS26, MRPL34, RPL11, LOC114670812, MRPL12, RPL26L1, RPL32, MRPS17, HNRNPH2, MRPL35, A0A5F7ZXZ8, LOC704394, RPL39, F7FBJ0, CPEB1, ELOA, MRPL24, CUL7, ERGIC1, A0A5F7ZSJ7,
MRPS23, RPS17, RPL28, MRPS30, FAU, LOC703455, MRPL2, RWDD2B, A0A5F7ZYM5, F6SPM3, A0A5F8A1R6, RSL24D1, RPS6, MRPL52, RPL41, MRPS5, RPL37A, ZNF514, LOC114676316, MRPS31, RPS12, RPLP2, MRPS18B, NUDT3, MRPL27,
MRPL55, RPL29, A0A5F8A1K2, MRPS21, MRPS15, RPL21, MRPL36, SLC25A10, RPL10A, RPS10, LOC699375, MRPL14

Genes annotated directly: enables, IBA (17):
- A0A5F7Z8N6
- A0A5F7ZBU0
- A0A5F7ZZZ8
- A0A5F8AC81
- A0A5F8AR04
- F6SB08
- F6XUU3
- F6Y2W7
- ISG15 (ISG15 ubiquitin like modifier)
- MRPL40 (mitochondrial ribosomal protein L40)
- MRPL54 (mitochondrial ribosomal protein L54)
- MRPL57 (mitochondrial ribosomal protein L57)
- MRPS7 (mitochondrial ribosomal protein S7)
- RPL7L1 (ribosomal protein L7 like 1)
- SRBD1 (S1 RNA binding domain 1)
- UBB (ubiquitin B)
- UBC (ubiquitin C)
